Organism: Homo sapiens
Source: Gene Ontology annotations
Aspect: biological process
Evidence codes: IBA biological aspect of ancestor; IDA direct assay; IEA electronic annotation; IMP mutant phenotype; TAS traceable author statement

Genes annotated directly (4):
- ACLY: involved in, IDA PMID:1371749; IEA
- CS: involved in, IEA
- ACO1 (aconitase 1): involved in, IMP PMID:1281544; IDA PMID:16527810; IDA PMID:8041788; IBA
- ACO2 (aconitase 2): acts upstream of or within, IDA PMID:9630632 | involved in, TAS PMID:9630632

GO term: citrate metabolic process
The chemical reactions and pathways involving citrate, 2-hydroxy-1,2,3-propanetricarboxylate. Citrate is widely distributed in nature and is an important intermediate in the TCA cycle and the glyoxylate cycle.
Identifier: GO:0006101
Synonyms: citrate metabolism
Parent terms: is a tricarboxylic acid metabolic process
